Organism: Mus musculus
Source: miEAA, miRWalk GO mature

microRNAs (25):
mmu-let-7b-5p mmu-miR-122-5p mmu-miR-124-3p mmu-miR-136-5p mmu-miR-140-5p mmu-miR-149-5p mmu-miR-150-5p mmu-miR-15a-5p mmu-miR-17-5p mmu-miR-181a-5p mmu-miR-18a-5p mmu-miR-223-3p mmu-miR-23b-3p mmu-miR-24-3p mmu-miR-26a-5p mmu-miR-27b-3p mmu-miR-301b-3p mmu-miR-30e-5p mmu-miR-31-5p mmu-miR-324-3p mmu-miR-34b-5p mmu-miR-362-5p mmu-miR-425-5p mmu-miR-758-3p mmu-miR-7b-5p

microRNA set: GO0005518 collagen binding
